RPB10
Saccharomyces cerevisiae, YeastEnrichr library PPI Hubs BioGRID 2018

Set type: interaction partners of the named gene

Genes (74):
- NOP6 (Nop6p)
- PRE5 (proteasome core particle subunit alpha 6)
- SET2 (histone methyltransferase SET2)
- SIR2 (NAD-dependent histone deacetylase SIR2)
- RPB11 (DNA-directed RNA polymerase II core subunit RPB11)
- YTA7 (chromatin segregase YTA7)
- RPB2 (DNA-directed RNA polymerase II core subunit RPB2)
- RBA50 (Rba50p)
- NPA3 (GTPase NPA3)
- CLB3 (B-type cyclin CLB3)
- RTR1 (RNA polymerase II subunit B1 CTD phosphatase RTR1)
- PRK1 (serine/threonine protein kinase PRK1)
- RPO31 (DNA-directed RNA polymerase III core subunit RPO31)
- MEC1 (protein kinase MEC1)
- RPA12 (DNA-directed RNA polymerase I core subunit RPA12)
- TFG2 (transcription factor IIF subunit TFG2)
- RPA43 (DNA-directed RNA polymerase I subunit RPA43)
- RPB8 (DNA-directed RNA polymerase core subunit RPB8)
- RPB3 (DNA-directed RNA polymerase II core subunit RPB3)
- SLF1 (Slf1p)
- TFG1 (transcription factor IIF subunit TFG1)
- HHF1 (histone H4)
- RPC82 (DNA-directed RNA polymerase III subunit C82)
- RPB4 (DNA-directed RNA polymerase II subunit RPB4)
- DSN1 (MIND complex subunit DSN1)
- HHT1 (histone H3)
- HHF2 (histone H4)
- CCR4 (CCR4-NOT core exoribonuclease subunit CCR4)
- RPC25 (DNA-directed RNA polymerase III subunit RPC25)
- HHT2 (histone H3)
- HTB2 (histone H2B)
- CUP2 (Cup2p)
- RPB7 (DNA-directed RNA polymerase II subunit RPB7)
- SRO9 (Sro9p)
- RPA14 (DNA-directed RNA polymerase I subunit RPA14)
- HAL5 (protein kinase HAL5)
- KSP1 (putative serine/threonine protein kinase KSP1)
- RPB5 (DNA-directed RNA polymerase core subunit RPB5)
- RET1 (DNA-directed RNA polymerase III core subunit RET1)
- SPT21 (Spt21p)
- DHH1 (DExD/H-box ATP-dependent RNA helicase DHH1)
- MPT5 (Mpt5p)
- ORC1 (origin recognition complex subunit 1)
- RPA135 (DNA-directed RNA polymerase I core subunit RPA135)
- SRB4 (Srb4p)
- RPB9 (DNA-directed RNA polymerase II core subunit RPB9)
- GIS2 (mRNA-binding translational activator GIS2)
- AIM17 (Aim17p)
- RPA49 (DNA-directed RNA polymerase I subunit RPA49)
- RPC19 (DNA-directed RNA polymerase core subunit RPC19)
- SPT4 (transcription elongation factor SPT4)
- RPO21 (DNA-directed RNA polymerase II core subunit RPO21)
- RPC40 (DNA-directed RNA polymerase core subunit RPC40)
- HEK2 (Hek2p)
- IWR1 (Iwr1p)
- NRD1 (Nrd1 complex RNA-binding subunit)
- FRK1 (protein kinase FRK1)
- RPA34 (DNA-directed RNA polymerase I subunit RPA34)
- RCK1 (putative serine/threonine protein kinase RCK1)
- HTB1 (histone H2B)
- RPO26 (DNA-directed RNA polymerase core subunit RPO26)
- TPK1 (cAMP-dependent protein kinase catalytic subunit TPK1)
- SPT10 (Spt10p)
- RPC53 (DNA-directed RNA polymerase III subunit C53)
- BUD27 (prefoldin-like protein)
- RPA190 (DNA-directed RNA polymerase I core subunit RPA190)
- NAB2 (mRNA-binding protein NAB2)
- BCK1 (mitogen-activated protein kinase kinase kinase BCK1)
- TPK2 (cAMP-dependent protein kinase catalytic subunit TPK2)
- RSP5 (NEDD4 family E3 ubiquitin-protein ligase)
- CDC73 (Cdc73p)
- DBF20 (serine/threonine-protein kinase DBF20)
- TAF14 (TATA-binding protein-associated factor TAF14)
- ASR1 (ubiquitin-protein ligase ASR1)
